# PROP1 (PROP paired-like homeobox 1)

Organism: Homo sapiens
Source: ChEA3 tissue library, ovary
Content: genes co-expressed with the factor in samples of this tissue

Co-expressed genes (300):
OR4Q2 TPRX1P1 RPL12P5 RP11-96J15.1 AC092646.1 RP1-48J14.1 RP3-389A20.2 ACTN4P2 HMGB1P35 VN1R20P RP11-822E23.4 HOXC12 KRT18P67 RP11-359I18.1 TSEN2P1 RP11-597A11.3 RBMS1P1 RP1-34L19.1 EXOSC3P2 RP4-604A21.1 MTCYBP5 TAS2R60 COX6A2 CH507-210P18.3 PPP1R11P2
LEUTX AC026248.1 SGCG TRAV21 SIRT4 GHSR RP11-566K11.2 RP11-101E5.7 NDUFA9P1 RP11-462H3.2 RP11-534L6.3 FYRD1 RP11-613E4.5 RP5-892F13.2 SOX5P1 TP53TG3E VDAC1P12 AC103564.6 ENTPD4 SIGLEC22P DBN1 CCDC187 RP11-157G21.2 RPL13AP6 BRD7P1
TP53TG3C OSTF1P1 HS1BP3 PIGV RP11-144O23.22 MTND5P16 CRIPTOP7 CTD-2132N18.3 EIF4EP5 AC069513.1 OR5A2 EEF1A1P32 GS1-115G20.2 RP11-33I11.3 CYP4F35P TAS2R4 RP11-75L1.2 BCL2L2 AC073850.6 ATP5MC1P7 GU182352.1 TSNAX ZNF354A SMARCE1P5 OR8B7P
DYNLL1P3 OR51B4 CDK15 RP11-312J18.3 RP11-807E13.3 RP11-120K18.3 SPEM1 WDR82P1 BNIP5 FAM81A LPAR6 USP17L17 KRT8P48 DECR2 DCAF8 REL L34079.2 AC087499.7 RP11-488L18.3 OR1H1P HSD3B7 FFAR4 AC008850.3 MTM1 LLNLF-176F2.1
PLEKHG3 RP11-586D19.1 GLRX3P2 OR4F13P FGL2 CLEC3B RP11-568J23.1 ZNF614 DNAH17 SMAD9 NLRP5 NOL3 SUMO1P4 GAB1 RP1-228P16.7 GJA4 TPM3P8 MTRF1LP2 SCAND2P PSMG4 IGLV4-60 SLFNL1 RP11-1166P10.1 GBGT1 RGS8
TAF9BP1 FATE1 RABEPK UTP14A ANKRD17 SLC9A4 IL17RA RP11-493E3.1 RP11-613M10.9 AP000687.1 VIPR1 ZNF524 CCNJL SLC9A5 CCL13 ZFP14 RNF215 DNAH2 COL27A1 KRT8P37 EIF4A1P1 GDI2P2 SAMD3 SCIMP CALML5
MUC5AC EXOC6 LYPLA2P1 TRBV7-2 SRP54-AS1 CLEC10A CLNK USP17L21 ATG4C RPS3AP5 LYVE1 CCDC140 MTND2P29 VGLL3 SNX31 TPRXL YY2 PMM1 GUSBP12 C3AR1 TNPO1 PNMA5 CLVS2 RPS2P1 NXPH3
PTMAP8 WFDC8 RP5-836E8.1 FIP1L1 PLIN2 ALOX15B LDLRAD2 ST20 FPR2 HLA-W TCL1A MPO CDK5R1 RP11-325P15.1 EFCAB13 HADHB AP2A2 AL590235.1 GINS4 CABP1 TNFRSF11A SMARCAL1 SLC9A6 ZNF764 PROSER3
REXO1L12P IGHV3-19 SCARA5 CTNNBL1 IL3RA MARCHF1 RP11-498E11.2 TRA2A FRRS1L ABCF1 RPSAP45 HNRNPA1P70 RPL23AP66 SLC16A14P1 TNRC18P1 NOD1 CEACAMP10 ANGPT2 ZNF615 NHSL1 NPM1P41 C22orf39 RP11-467L19.11 USP17L13 IL10RA
DONSON SLC68A1 ZNF224 AKR1B15 DXO RP11-665C16.9 MRGBP TMEM255A TSPAN19 CCDC197 ATF2 FCHSD1 SPRYD7 CHCHD7 C2CD3 RAB40AL LDHBP1 USP37 CHRNA2 CCDC174 SMC1A METTL2A TUBGCP3 RP11-290L7.5 ARHGAP25
TMEM204 TRGV9 AP4M1 RP4-539M6.19 HSPA7 XPNPEP2 CCNB3P1 IDSP1 GNB1 KRT18P18 SEMA3F NFKB1 KLF2P4 LCN6 UBE2V1P2 ACTL11P CLPSL1 EFS SLC66A1 ACTBP1 RPS6KC1 ANKRD39 JRK ASNSP6 PNPLA8
KLHDC8B EP400P1 PRKG1 CFD SMIM29 SRRM1 RP11-286H14.4 CLIP2 ABC7-42404400C24.1 ACOT13 SLC16A2 IGHV1OR15-3 RP11-531F16.3 ACVRL1 RP11-34P13.15 C1QBPP2 NDUFA5P11 EIF2AK3 NAGLU ZBTB37 SLC37A2 RP11-277P12.6 CLINT1 STRA8 AK7
